Organism: Homo sapiens
Source: Enrichr library PFOCR Pathways 2023
Set type: genes read from a pathway figure of a published paper
Resource: https://pfocr.wikipathways.org/

Genes (12):
JAK2, CD79B, CD40, MTOR, PLCG2, BTK, CXCR5, CD19, JAK1, SYK, BCR, LYN

Gene set: PMC4298491 F2
Study: PMC4298491
